# Hypokalemic Periodic Paralysis, Type 2

Organism: Homo sapiens
Source: Rat Genome Database disease ontology annotations
Evidence codes: EXP inferred from experiment; IAGP association of genotype and phenotype; ISO sequence orthology

Genes annotated directly (1):
- SCN4A (sodium voltage-gated channel alpha subunit 4): EXP from CTD; IAGP from ClinVar; IAGP from OMIM; 25 more

Identifier: DOID:9001333
Synonyms: HOKPP2
Parent terms: is a hypokalemic periodic paralysis
